# Spirapril Action Pathway

Organism: Rattus norvegicus
Source: SMPDB, Enrichment Map gene sets
Note: members projected from human orthologs

Genes (3):
Ace, Ren, Agt

Identifier: SMP0000156
